Organism: Sus scrofa
Source: Gene Ontology annotations
Aspect: biological process
Evidence codes: IBA biological aspect of ancestor; IEA electronic annotation; ISS sequence or structural similarity

Genes annotated directly (7):
- STAT5B (signal transducer and activator of transcription 5B): involved in, ISS
- IGFBP2 (insulin like growth factor binding protein 2): involved in, ISS; IEA
- IGF2 (insulin like growth factor 2): involved in, IBA
- IL18 (interleukin 18): involved in, IEA; ISS PMID:8766574
- IL2RA (interleukin 2 receptor subunit alpha): involved in, IBA
- TNFSF9 (TNF superfamily member 9): involved in, IBA
- STAT5A (signal transducer and activator of transcription 5A): involved in, ISS

Genes annotated directly: involved in, IEA (8):
IL23A SLAMF1 IL12B AGER CD24 TMIGD2 ICOSLG HHLA2

GO term: positive regulation of activated T cell proliferation
Any process that activates or increases the rate or extent of activated T cell proliferation.
Identifier: GO:0042104
Synonyms: positive regulation of activated T lymphocyte proliferation; positive regulation of activated T-cell proliferation; positive regulation of activated T-lymphocyte proliferation; up regulation of activated T cell proliferation; up-regulation of activated T cell proliferation; upregulation of activated T cell proliferation
Parent terms: is a positive regulation of T cell proliferation; is a regulation of activated T cell proliferation
Regulates: positively regulates activated T cell proliferation
